# AS601245

Organism: Homo sapiens
Source: Harmonizome dataset LINCS KinomeScan Kinase Inhibitor Targets
Set type: small molecule
Association: kinase-small molecule associations by percent inhibition of kinase by small molecule
Measurement: chemical bioactivity

Genes (22):
- GSK3B (glycogen synthase kinase 3 beta)
- HIPK3 (homeodomain interacting protein kinase 3)
- CSNK2A1 (casein kinase 2 alpha 1)
- MKNK2 (MAPK interacting serine/threonine kinase 2)
- GSK3A (glycogen synthase kinase 3 alpha)
- DYRK2 (dual specificity tyrosine phosphorylation regulated kinase 2)
- CSNK2A2 (casein kinase 2 alpha 2)
- HIPK1 (homeodomain interacting protein kinase 1)
- HIPK2 (homeodomain interacting protein kinase 2)
- PIM3 (Pim-3 proto-oncogene, serine/threonine kinase)
- SRMS (src-related kinase lacking C-terminal regulatory tyrosine and N-terminal myristylation sites)
- RIOK2 (RIO kinase 2)
- EPHB6 (EPH receptor B6)
- CLK2 (CDC like kinase 2)
- PIM1 (Pim-1 proto-oncogene, serine/threonine kinase)
- GAK (cyclin G associated kinase)
- ANKK1 (ankyrin repeat and kinase domain containing 1)
- IRAK1 (interleukin 1 receptor associated kinase 1)
- RIPK4 (receptor interacting serine/threonine kinase 4)
- PIK3C2G (phosphatidylinositol-4-phosphate 3-kinase catalytic subunit type 2 gamma)
- AAK1 (AP2 associated kinase 1)
- BMP2K (BMP2 inducible kinase)
